SEC14L4 (Homo sapiens): relations recorded in curated interaction databases

SEC14L4 interacts with BMF (IntAct/BioGRID) [PMID 25416956]; CRX (IntAct/BioGRID) [PMID 32296183]; CTAG1A (IntAct/BioGRID) [PMID 32296183]; CTAG1B (IntAct/BioGRID) [PMID 32296183]; ELAVL1 (BioGRID) [PMID 19322201]; ETV6 (BioGRID) [PMID 32296183]; FOXP1 (BioGRID) [PMID 32296183]; HAO2 (IntAct/BioGRID) [PMID 32296183]; INCA1 (IntAct/BioGRID) [PMID 25416956]; KRT31 (IntAct/BioGRID) [PMID 32296183]; KRT34 (IntAct/BioGRID) [PMID 32296183]; MEOX1 (IntAct/BioGRID) [PMID 32296183]; MEOX2 (BioGRID) [PMID 32296183]; PAX5 (IntAct/BioGRID) [PMID 32296183]; PAX6 (IntAct/BioGRID) [PMID 32296183]; PLEKHF2 (IntAct/BioGRID) [PMID 32296183]; REL (IntAct/BioGRID) [PMID 25416956, 32296183]; RHOU (BioGRID) [PMID 26598620]; SEC14L3 (IntAct/BioGRID) [PMID 28514442, 33961781]; SERTAD1 (IntAct/BioGRID) [PMID 32296183]; TCF4 (IntAct/BioGRID) [PMID 25416956, 32296183]; TEPSIN (IntAct/BioGRID) [PMID 32296183]; TRIM54 (IntAct/BioGRID) [PMID 32296183]; USHBP1 (IntAct/BioGRID) [PMID 25416956, 32296183]; ZMYND12 (IntAct/BioGRID) [PMID 32296183].
SEC14L4 interacts with ZNF521 (BioGRID) [PMID 32296183].